alpha2-adrenergic receptor activity
Danio rerio, Gene Ontology annotations

Combining with epinephrine or norepinephrine to initiate a change in cell activity via activation of a G protein, with pharmacological characteristics of alpha2-adrenergic receptors; the activity involves transmitting the signal to the Gi alpha subunit of a heterotrimeric G protein.

Identifier: GO:0004938
Synonyms: alpha2 adrenoceptor
Parent terms: is a alpha-adrenergic receptor activity
Aspect: molecular function
Evidence codes: IBA biological aspect of ancestor; IDA direct assay; IEA electronic annotation; ISS sequence or structural similarity

Genes annotated directly (4):
- adra2a (adrenoceptor alpha 2A): enables, IDA PMID:15655522; IBA; IEA; ISS PMID:12949138
- adra2c (adrenoceptor alpha 2C): enables, IDA PMID:11112429; IDA PMID:15655522; IEA; IBA; 1 more
- adra2da (adrenergic, alpha-2D-, receptor a): enables, IDA PMID:15655522; IBA; IEA
- adra2db (adrenergic, alpha-2D-, receptor b): enables, IDA PMID:15655522; IEA; IBA

Genes annotated directly: enables, IEA (26):
adra1aa adra1ab adra1ba adra1d adrb2b adrb3a adrb3b drd1a drd2l drd3 drd4-rs drd4a drd5a drd5b drd6b drd7 htr1aa htr1fa htr1fb htr4 htr5aa htr7a htr7b htr7c htr7d
si:dkey-247m21.3
